Organism: Homo sapiens
Source: miEAA, GO Annotations indirect mature

microRNAs (37):
hsa-miR-106b-5p, hsa-miR-15a-5p, hsa-miR-15b-5p, hsa-miR-16-5p, hsa-miR-188-5p, hsa-miR-195-5p, hsa-miR-19b-3p, hsa-miR-214-3p, hsa-miR-31-5p, hsa-miR-34a-5p, hsa-miR-3619-5p, hsa-miR-3665, hsa-miR-3688-5p, hsa-miR-424-5p, hsa-miR-4325, hsa-miR-4524a-5p, hsa-miR-4524b-5p, hsa-miR-4780, hsa-miR-497-5p, hsa-miR-503-5p, hsa-miR-532-3p, hsa-miR-615-3p, hsa-miR-623, hsa-miR-646, hsa-miR-656-5p,
hsa-miR-6780b-3p, hsa-miR-6809-5p, hsa-miR-6815-5p, hsa-miR-6838-5p, hsa-miR-6865-5p, hsa-miR-6866-3p, hsa-miR-744-5p, hsa-miR-761, hsa-miR-7703, hsa-miR-877-3p, hsa-miR-92a-3p, hsa-miR-99a-5p

microRNA set: clathrin adaptor complex (GO:0030131)
